# mitochondrial electron transport, cytochrome c to oxygen

Organism: Nakaseomyces glabratus CBS 138
Source: Gene Ontology annotations
Aspect: biological process
Evidence codes: IEA electronic annotation; ISO sequence orthology

The transfer of electrons from cytochrome c to oxygen that occurs during oxidative phosphorylation, mediated by the multisubunit enzyme known as complex IV.

Genes annotated directly (3):
- COX1: acts upstream of or within, ISO PMID:12527359; IEA
- COX2: acts upstream of or within, ISO PMID:12527359
- COX3: acts upstream of or within, ISO PMID:12527359; IEA

Genes annotated directly: acts upstream of or within, IEA (4):
- CAGL0I04136g
- CAGL0L06204g
- CAGL0M10549g
- COX12 (cytochrome c oxidase subunit VIb)

Identifier: GO:0006123
Parent terms: is a aerobic electron transport chain; part of mitochondrial ATP synthesis coupled electron transport
